Organism: Rattus norvegicus
Source: Rat Genome Database disease ontology annotations
Evidence codes: ISO sequence orthology; ISS sequence or structural similarity

Genes annotated directly (1):
- Tbx22 (T-box transcription factor 22): ISO from CTD; ISO from OMIM; ISO from ClinVar PMID:16247549; 1 more

Disease: X-linked cleft palate with or without ankyloglossia
A cleft palate that has material basis in mutation in the TBX22 gene on chromosome Xq21.
Identifier: DOID:0060613
Synonyms: CPX; X-linked cleft palate; X-linked cleft palate and ankyloglossia
Parent terms: is a X-linked monogenic disease; is a cleft palate
